GO term: MHC class I protein binding
Species: Bos taurus
Database: Gene Ontology annotations
Description: Binding to a major histocompatibility complex class I molecule; a set of molecules displayed on cell surfaces that are responsible for lymphocyte recognition and antigen presentation.
Identifier: GO:0042288
Synonyms: major histocompatibility complex class I binding
Parent terms: is a MHC protein binding
Aspect: molecular function
Evidence codes: IEA electronic annotation

Genes annotated directly: enables, IEA (7):
ATP5F1A CD244 CD8B DERL1 MFSD6 TUBB VCP
